GO term: germ plasm mRNA localization
Species: Xenopus tropicalis
Database: Gene Ontology annotations
Description: Any process in which mRNA is transported to, or maintained in, the germ plasm.
Identifier: GO:0019094
Synonyms: establishment and maintenance of germ plasm mRNA localization; germ plasm mRNA localisation
Parent terms: is a germ plasm RNA localization; is a intracellular mRNA localization involved in anterior/posterior axis specification
Aspect: biological process
Evidence codes: IEA electronic annotation

Genes annotated directly (1):
- pum1 (pumilio RNA binding family member 1): acts upstream of or within, IEA
